type 2 fibroblast growth factor receptor binding
Danio rerio, Gene Ontology annotations

Binding to a type 2 fibroblast growth factor receptor (FGFR2).

Identifier: GO:0005111
Synonyms: FGFR2 binding; heartless binding
Parent terms: is a fibroblast growth factor receptor binding
Aspect: molecular function
Evidence codes: IBA biological aspect of ancestor

Genes annotated directly (3):
- fgf17 (fibroblast growth factor 17): enables, IBA
- fgf8a (fibroblast growth factor 8a): enables, IBA
- fgf8b (fibroblast growth factor 8b): enables, IBA
